Phenotype: increased oxygen consumption during vegetative growth
Species: Schizosaccharomyces pombe
Database: PomBase single-locus phenotype annotations
Description: A cellular process phenotype observed in the vegetative growth phase of the life cycle in which the amount of oxygen consumed by cells in a given time is higher than in wild type.
Identifier: FYPO:0004166
Parent terms: is a cellular metabolism phenotype during vegetative growth

Genes whose perturbation gives this phenotype (5):
- bot1 (mitochondrial ribosomal protein subunit S45): bot1+ (wild_type, Overexpression, Other) PMID:18245278
- cdc2 (cyclin-dependent protein kinase Cdk1/Cdc2): cdc2-3w (amino_acid_mutation, Not assayed or wild type, Substance quantification) PMID:37787465
- erd2 (HDEL receptor): erd2delta (deletion, Substance quantification) PMID:38360270
- git3 (G-protein-coupled receptor Git3): git3delta (deletion, Substance quantification) PMID:19266076
- pka1 (cAMP-dependent protein kinase catalytic subunit Pka1): pka1delta (deletion, Other) PMID:20075862
